Disease: dilated cardiomyopathy 1L
Species: Mus musculus
Database: Rat Genome Database disease ontology annotations
Description: A dilated cardiomyopathy that has material basis in mutations in the SGCD gene on chromosome 5q33.2-q33.3.
Identifier: DOID:0110436
Synonyms: CMD1L
Parent terms: is a monogenic disease; is a dilated cardiomyopathy
Evidence codes: IAGP association of genotype and phenotype; ISO sequence orthology

Genes annotated directly (1):
- Sgcd (sarcoglycan, delta (dystrophin-associated glycoprotein)): IAGP from MouseDO; ISO from CTD; ISO from OMIM; 1 more
